Disease: Benign Neoplasm
Species: Homo sapiens
Database: DisGeNET, all sources
UMLS: C0086692
Class: Neoplastic Process

Score 0.3 or more (68):
HMGA2, CDKN2A, VEGFA, MYC, BRCA1, ERCC1, FASN, ABCB1, PTGS2, SST, TOP1, MSLN, AKR1B10, NAT1, AHR, ATM, CAPN1, CAT, ATF2, CSF1R, NQO1, E2F1, EPHA2, GLP1R, GPX3,
PDIA3, GSTT1, HSF1, ID1, IL1B, IL2, IL18, KCNH2, KRAS, LCN2, LTF, NOS3, PLAUR, PPARA, SKP2, SLC5A5, SOD2, SRF, TERT, KDM6A, VDR, TRPV1, YY1, TNFRSF10A, GPR55,
GSTO1, APOBEC3B, CITED2, DLC1, ENOX2, ARHGAP45, SNORD50A, DNAJC10, WDR74, BIRC6, LIN28A, PLEKHS1, NACC1, APOBEC3A, LIN28B, MIR129-2, SNORD50B, OCLN

Score 0.1 to 0.3 (2):
ASIP TP53

Score below 0.1, mostly text-mined (301):
NF2, TSC2, BRAF, NME1, CCND1, COX8A, EGFR, ERBB2, MUC16, IGF2, PTEN, ESR2, FOLH1, IGF1, MDM2, SMARCB1, TSC1, SMUG1, H3P10, CDKN2B, CEACAM5, CTNNB1, CTSB, CYP19A1, DAPK1,
EGF, F9, MTOR, GH1, HMGA1, HP, HSP90AA1, IL6, CXCL8, MGMT, MMP9, MMP13, NF1, NPY, SERPINE1, PLAG1, TAS2R38, PTCH1, RET, SSX2, HNF1A, TOP2A, PAX8, CCDC6, ADAM12,
COPS5, RASSF1, KRT20, MIB1, MIR106B, MIR21, SSX2B, ADH1A, ADH1B, ADH1C, ADH4, ADH6, AFP, AKT1, AKR1B1, ANXA2, APC, BIRC5, KLK3, AQP1, AQP5, AQP6, KIF1A, BAK1, BCL2,
BSG, BTG1, CCNG1, CD44, CD68, CDH1, CDKN1C, CENPF, CCR5, CCR7, ABCC2, CLDN4, CSE1L, CTNND1, CTSL, DCN, DDIT3, DNMT3A, DUSP6, LPAR1, EDN1, EDNRA, EDNRB, EIF4E, EPHB3,
ERG, ESR1, ETS1, ETV4, MECOM, EXT2, EZH2, F3, FAP, FBLN1, FGFR2, FOXM1, FN1, FOS, FOSB, FUS, GABPA, KAT2A, GFAP, GLI1, GLI2, CXCR3, HDAC1, HDC, HGF,
HIF1A, HLA-DRB1, HOXA7, HOXD8, HPR, HPT, HPV18I2, HRAS, TNC, ICAM1, IGFBP2, IGFBP3, IL16, IL17A, ILK, INSRR, KDR, KIT, KRT19, LGALS3BP, LMNA, LMX1A, LPP, LTBP2, MCAM,
MEN1, MET, MELTF, MIF, MKI67, MLH1, MMP7, MMP14, MT-CO2, NDUFAB1, NFE2L2, NME2, NOS1, NOTCH3, NRAS, TNFRSF11B, PAX1, PAX3, PCNA, PDGFRB, SERPINF1, PLAU, PLXNA2, POMC, PPP2R1B,
PRKCD, PROS1, PTH, PTPRC, RAD51B, RAP1GAP, S100A4, S100A6, S100A12, CCL2, CCL18, SEMA3F, SEMG2, SFRP1, SRSF3, SGTA, SLC2A1, SNAI1, SOX1, SPP1, SRD5A2, SS18, STAT3, TCF7, TG,
TGFB1, THBD, TIMP1, TIMP2, TPO, TSHR, TTR, VIM, VIPR1, WNT5A, PRDM2, PCAP, SCG2, REEP5, TFPI2, NCOA4, FGF23, CUL1, RGS5, CBX4, AKR7A2, RIPK1, ADAM9, TNFRSF6B, TNFRSF11A,
KAT2B, SOCS3, CLDN1, USP6, P2RX6, PDLIM7, NTN1, GDF15, NPEPPS, BAG3, BCAR1, KLK4, ABI1, FLOT1, AKR1A1, TUBB3, SEMA4F, SEMA4D, HPSE, BTG3, STIP1, VSIG4, DICER1, SIRT1, TRIM29,
CLIC4, DKK2, RPS6KA6, RABGEF1, HTRA2, IGHV1-12, CD274, PSAT1, STOML2, LEF1, IGF2-AS, GDE1, MED15, SYTL2, BCOR, ANO1, FBXW7, KLK15, KLHL1, CPAT1, ELAC2, GAS5, SOX17, RHBDF2, ING5,
FYRD1, HTRA3, HT, RAB40A, CNTN4, ZNF367, THSD7A, RAB40AL, LIAT1, LINC01194, MIR10B, MIR15A, MIR17, MIR187, MIR200A, MIR211, MIR23B, MIR17HG, MIR372, MIR373, MIR375, NME1-NME2, SYCE1L, CD24, TMX2-CTNND1,
MTCO2P12
